# GOBP_IMPORT_INTO_CELL

Organism: Homo sapiens
Source: MSigDB 2026.2.Hs, GO biological process

import into cell

Members (924):
AAK1, ABCA13, ABCA2, ABCA7, ABCC8, ABCC9, ABL1, ABL2, ACACB, ACE2, ACKR3, ACSL1, ACSL3, ACSL5, ACTB, ACTG1, ADGRB1, ADIPOQ, ADM, ADORA1, ADORA2A, ADRB2, AGER, AHI1, AHSG,
AIF1, AKAP5, AKT1, AKT2, ALOX15, AMN, AMPH, ANGPT1, ANK2, ANKFY1, ANKRD13A, ANKRD13B, ANKRD13D, ANO6, ANXA1, ANXA11, ANXA2, ANXA3, AP1B1, AP1G1, AP1S1, AP2A1, AP2A2, AP2B1, AP2M1,
AP2S1, AP3B2, AP3D1, AP3M1, AP3M2, AP3S1, AP3S2, AP4B1, APELA, APLN, APLNR, APOA1, APOA2, APOA5, APOC1, APOC2, APOC3, APOE, APP, APPL1, APPL2, AQP8, ARAP1, ARC, ARF1,
ARF6, ARFGAP1, ARHGAP12, ARHGAP25, ARHGAP27, ARHGEF37, ARL6IP1, ARL6IP5, ARL8B, ARPC3, ARPP19, ARR3, ARRB1, ARRB2, ASGR1, ASIC5, ATAD1, ATP12A, ATP1A1, ATP1A2, ATP1A3, ATP1A4, ATP1B1, ATP1B2, ATP1B3,
ATP2B4, ATP4A, ATP4B, ATP6V1H, ATP9A, ATP9B, ATXN2, AXL, AZU1, B2M, BECN1, BICD1, BIN1, BIN2, BIN3, BLTP1, BMP2K, BTBD8, BTK, C1QTNF12, C2, C3, C4A, C4B, C4BPA,
C4BPB, C9orf72, CACNA1A, CACNA1B, CACNA1C, CACNA1D, CACNA1E, CACNA1F, CACNA1G, CACNA1H, CACNA1I, CACNA1S, CACNA2D1, CALCA, CALCRL, CALM1, CALM2, CALM3, CALR, CALY, CAMK1D, CANX, CAPN10, CAPN2, CARMIL1,
CARTPT, CAV1, CAV2, CAV3, CBL, CBLL1, CCDC158, CCDC32, CCL19, CCL2, CCL21, CCR7, CD14, CD151, CD177, CD22, CD300A, CD300LF, CD302, CD36, CD44, CD47, CD5L, CD63, CD81,
CD9, CD93, CDC42, CDH13, CDK5, CEACAM1, CEACAM4, CERS1, CFB, CFP, CLCN2, CLEC4M, CLEC7A, CLEC9A, CLIP3, CLN3, CLTA, CLTB, CLTC, CLTCL1, CLTRN, CLU, CNGA3, COLEC10, COLEC11,
COLEC12, CORO1A, CORO1C, CREBL2, CREG1, CRP, CRYBA1, CSK, CTBP1, CTSL, CTTN, CUBN, CXCL16, CXCL8, CXCR1, CXCR2, CYBA, CYBRD1, CYTH2, DAB2, DBNL, DENND1A, DENND1B, DENND1C, DGKD,
DGKQ, DHRS7C, DIAPH1, DKK1, DLG1, DLG4, DLL1, DMBT1, DNAJC13, DNAJC6, DNASE2, DNER, DNM1, DNM2, DNM3, DOCK1, DOCK2, DPP4, DPYSL2, DRD1, DRD2, DRD3, DRD4, DTNBP1, DYSF,
EEA1, EEF2K, EFNB2, EGF, EHD1, EHD2, EHD3, EHD4, ELANE, ELMO1, ENPP1, ENTHD1, ENTREP1, EPHA3, EPN1, EPN2, EPN3, EPRS1, EPS15, EPS15L1, EQTN, ERFE, F2RL1, FABP3, FCER1G,
FCER2, FCGR1A, FCGR1BP, FCGR2A, FCGR2B, FCGR2C, FCHO1, FCHO2, FCHSD2, FCMR, FCN1, FCN2, FCN3, FGF19, FGF21, FGR, FLOT1, FMR1, FNBP1, FNBP1L, FOLR1, FPR2, FXYD1, FXYD2, FXYD3,
FXYD4, FXYD5, FXYD6, FXYD7, FYN, GAK, GAS6, GAS7, GATA2, GDNF, GHR, GPC3, GPM6B, GPR107, GRB10, GRB2, GREM1, GRIA1, GRK2, GRK3, GRK4, GRM6, GSG1L, GSK3A, GSN,
GTF2H2, GULP1, GZMK, H1-1, HAMP, HAVCR1, HCK, HCN1, HCN2, HCN3, HCN4, HFE, HGS, HIP1, HIP1R, HMGB1, HMMR, HNF1A, HOOK2, HPCA, HSPA8, HSPG2, ICAM4, IFNG, IGF1,
IGHE, IL10RA, IL15, IL15RA, IL2RB, IL2RG, IL4, INPP5F, INPPL1, INS, INSR, IQSEC1, IQSEC2, IQSEC3, IRS1, IRS2, ISCU, ITCH, ITGA2, ITGA4, ITGAM, ITGAV, ITGAX, ITGB1, ITGB2,
ITGB3, ITLN1, ITSN1, ITSN2, JMJD6, KCNE2, KCNH2, KCNJ1, KCNJ10, KCNJ11, KCNJ12, KCNJ13, KCNJ14, KCNJ15, KCNJ16, KCNJ18, KCNJ2, KCNJ3, KCNJ4, KCNJ5, KCNJ6, KCNJ8, KCNJ9, KCNK9, KCNN4,
KCNQ1, LBP, LCN2, LDLR, LDLRAD3, LDLRAP1, LEP, LEPR, LETMD1, LGALS3, LILRB1, LILRB4, LIMK1, LMAN2, LMBR1L, LMBRD1, LPAR1, LRP1, LRP12, LRP1B, LRP2, LRP3, LRP8, LRPAP1, LRRC8A,
LRRC8B, LRRC8C, LRRC8E, LRRK2, LRSAM1, LTAP1, LY75, LYAR, LYN, LYVE1, MAGI2, MAPK1, MAPK3, MAPKAPK2, MAPKAPK3, MARCO, MASP1, MASP2, MBL2, MCTP1, MDM2, MEGF10, MERTK, MESD, MFGE8,
MIB1, MICALL1, MIR103A1, MIR107, MIR143, MIR17, MIR181B1, MIR183, MIR185, MIR199A1, MIR200C, MIR205, MIR208A, MIR208B, MIR20A, MIR210, MIR223, MIR24-1, MIR26A1, MIR27B, MIR30D, MIR448, MKLN1, MLC1, MRC1,
MRC2, MS4A1, MSR1, MST1R, MTMR2, MX1, MX2, MYCBPAP, MYD88, MYH9, MYLK, MYO15A, MYO18A, MYO19, MYO1A, MYO1B, MYO1C, MYO1D, MYO1E, MYO1F, MYO1G, MYO1H, MYO5A, MYO5B, MYO5C,
MYO6, MYO7A, MYO7B, NALF1, NALF2, NCDN, NCF2, NCF4, NCKAP1L, NCKIPSD, NECAB2, NECAP1, NECAP2, NEDD4, NEDD4L, NEU3, NEURL1B, NEURL3, NFE2L2, NHERF1, NLGN1, NLGN3, NOC4L, NOS1, NOS2,
NR1H2, NR1H3, NRG1, NTF3, NTSR1, NUMB, OCIAD1, OCIAD2, OCLN, OPHN1, OPN3, OSBPL8, P2RX1, P2RX5, P2RY6, PACSIN1, PACSIN2, PACSIN3, PAK1, PARK7, PCSK9, PDLIM7, PDZK1IP1, PEA15, PECAM1,
PER2, PI4KB, PICALM, PICK1, PID1, PIK3C2A, PIK3C3, PIK3CB, PIK3R1, PIKFYVE, PIP4P2, PIP5K1A, PIP5K1C, PLA2G1B, PLA2G5, PLA2G6, PLA2R1, PLCG2, PLD2, PLD4, PLLP, PLPP4, PLSCR1, PLXNB2, POU4F2,
PPP3CA, PPP3CB, PPP3CC, PPP3R1, PPP3R2, PPT1, PRKACA, PRKAG2, PRKCD, PRKCE, PRKCI, PRKD1, PRKN, PRNP, PROM2, PRTN3, PTH, PTK2, PTPN1, PTPN11, PTPRC, PTPRJ, PYCARD, RAB11FIP2, RAB14,
RAB15, RAB1A, RAB20, RAB21, RAB22A, RAB27A, RAB27B, RAB31, RAB34, RAB39A, RAB3B, RAB4A, RAB4B, RAB5A, RAB5B, RAB5C, RAB7A, RAB7B, RAB9A, RAB9B, RABEP1, RABEP2, RABEPK, RAC1, RACK1,
RALA, RALB, RALBP1, RAMP1, RAMP2, RAMP3, RAP1A, RARA, REPS1, REPS2, RGS2, RGS4, RHOJ, RHOQ, RHOU, RHOV, RIN3, RINL, RIT2, RNASEK, RNF216, ROCK1, RPS6KB1, RSPO1, RTN2,
RUBCN, RUFY1, RUFY2, SAG, SCAMP1, SCAMP5, SCARA5, SCARB1, SCARB2, SCARF1, SCNN1A, SCNN1B, SCNN1D, SCNN1G, SCRIB, SCYL2, SDC1, SDCBP, SELE, SELENOS, SERPINE1, SFRP4, SFTPA1, SFTPD, SGIP1,
SGSM3, SH3BP1, SH3GL1, SH3GL2, SH3GL3, SH3GLB1, SH3GLB2, SHOC2, SIGLEC1, SIRPA, SIRPB1, SIRPG, SIRT6, SLC11A1, SLC12A2, SLC12A4, SLC12A6, SLC12A7, SLC15A1, SLC15A2, SLC15A3, SLC15A4, SLC16A2, SLC17A7, SLC17A8,
SLC18A1, SLC18A2, SLC18A3, SLC18B1, SLC19A1, SLC1A1, SLC1A2, SLC1A3, SLC1A4, SLC1A5, SLC1A6, SLC1A7, SLC22A1, SLC22A2, SLC22A3, SLC22A4, SLC24A1, SLC24A2, SLC24A4, SLC25A27, SLC27A1, SLC27A2, SLC27A4, SLC27A5, SLC27A6,
SLC28A1, SLC29A1, SLC29A2, SLC29A4, SLC2A1, SLC2A10, SLC2A11, SLC2A14, SLC2A2, SLC2A3, SLC2A4, SLC2A5, SLC2A7, SLC2A9, SLC30A1, SLC30A5, SLC30A8, SLC34A1, SLC36A1, SLC36A4, SLC38A1, SLC38A2, SLC38A3, SLC38A4, SLC38A5,
SLC39A1, SLC39A10, SLC39A11, SLC39A12, SLC39A14, SLC39A2, SLC39A3, SLC39A4, SLC39A5, SLC39A6, SLC39A8, SLC3A2, SLC43A1, SLC43A2, SLC46A1, SLC46A2, SLC47A1, SLC5A1, SLC5A2, SLC5A3, SLC5A4, SLC5A6, SLC60A2, SLC6A1, SLC6A11,
SLC6A12, SLC6A13, SLC6A14, SLC6A19, SLC6A2, SLC6A20, SLC6A3, SLC6A4, SLC6A5, SLC6A6, SLC6A7, SLC6A9, SLC7A1, SLC7A10, SLC7A11, SLC7A2, SLC7A3, SLC7A4, SLC7A5, SLC7A6, SLC7A7, SLC7A8, SLC8A1, SLC8A3, SLC9A1,
SLC9A2, SLC9A3, SLC9A4, SLC9A5, SLC9A6, SLC9A7, SLC9A9, SLC9B2, SLC9C1, SLC9C2, SMAP1, SMPD1, SNAP25, SNAP91, SNCA, SNCB, SNCG, SNX1, SNX12, SNX17, SNX18, SNX3, SNX33, SNX5, SNX9,
SOD1, SORBS1, SORL1, SORT1, SPACA3, SPHK1, SPX, SRC, SRPX, STAB1, STAB2, STAP1, STAT3, STEAP2, STK39, STON1, STON2, STX1A, STX1B, SUSD4, SYK, SYNGR3, SYNJ1, SYNJ2, SYP,
SYT1, SYT11, SYT17, SYT4, SYT7, TAFA4, TAMALIN, TBC1D2B, TBC1D5, TF, TFR2, TFRC, TGFB1, TGM2, THBS1, TICAM2, TIMD4, TLR2, TLR4, TM9SF4, TMEM108, TMEM175, TNF, TNK2, TOM1,
TOR1A, TPCN2, TRARG1, TREM2, TRPM1, TRPM2, TRPM4, TRPV1, TRPV2, TRPV3, TRPV4, TRPV5, TRPV6, TSC2, TSG101, TSPO2, TUB, TULP1, TYRO3, TYROBP, UBQLN2, UNC119, USH1G, USP46, USP6,
VAC14, VAMP2, VAMP7, VAV1, VAV2, VAV3, VEGFA, VIPAS39, VLDLR, VPS28, VPS33B, VTN, WASF1, WASL, WDR54, WNT3A, XKR4, XKR6, XKR7, XKR8, YES1, ZDHHC7, ZFYVE16, ZFYVE9

Exact source: GO:0098657
